Organism: Homo sapiens
Source: Gene Ontology annotations
Aspect: cellular component
Evidence codes: IDA direct assay

Genes annotated directly (3):
- EHD1 (EH domain containing 1): located in, IDA PMID:25686250
- EHD3 (EH domain containing 3): located in, IDA PMID:25686250
- SNAP29 (synaptosome associated protein 29): located in, IDA PMID:25686250

GO term: ciliary pocket membrane
That part of the plasma membrane found in the ciliary pocket (also called flagellar pocket).
Identifier: GO:0020018
Synonyms: cilial pocket membrane; cilium pocket membrane; flagellar pocket membrane
Parent terms: is a ciliary membrane; part of ciliary pocket
